cytochrome P450 oxidoreductase deficiency
Danio rerio, Alliance of Genome Resources disease annotations

A steroid inherited metabolic disorder that is characterized by combined deficiency of P450C17 and P450C21 and accumulation of steroid metabolites and that has material basis in homozygous or compound heterozygous mutations in the POR gene, which encodes cytochrome p450 oxidoreductase, on chromosome 7q11.2.

Identifier: DOID:0080925
Synonyms: congenital adrenal hyperplasia due to cytochrome P450 oxidoreductase deficiency; disordered steroidogenesis due to cytochrome P450 oxidoreductase deficiency; DISORDERED STEROIDOGENESIS DUE TO POR DEFICIENCY
Parent terms: is a autosomal recessive disease; is a steroid inherited metabolic disorder
Evidence codes: IEA electronic annotation

Associated genes (2):
- pora (P450 (cytochrome) oxidoreductase a): implicated via orthology, IEA based on POR (Hsa)
- porb (P450 (cytochrome) oxidoreductase b): implicated via orthology, IEA based on POR (Hsa)
